ZD-0892
Homo sapiens, Probes & Drugs

Targets (4):
- CELA2A (chymotrypsin like elastase 2A): biochemical pActivity 6.7
- CPA3 (carboxypeptidase A3): biochemical pActivity 4.77
- CTSG (cathepsin G): biochemical pActivity 6.6
- ELANE (elastase, neutrophil expressed): biochemical pActivity 8.62
